Organism: Homo sapiens
Source: Alliance of Genome Resources disease annotations
Evidence codes: IAGP association of genotype and phenotype; IEA electronic annotation

Associated genes (1):
- USB1 (U6 snRNA biogenesis phosphodiesterase 1): implicated via orthology, IEA based on usb1 (Dre) | implicated, IAGP

Disease: poikiloderma with neutropenia
A skin disease characterized by poikiloderma, hyperkeratotic nails, generalized hyperkeratosis on palms and soles, neutropenia, short stature, and recurrent pulmonary infections and has material basis in mutation in the C16ORF57 gene on chromosome 16q13.
Identifier: DOID:0060551
Synonyms: Navajo immune deficient poikiloderma; Navajo poikiloderma; PN; poikiloderma with neutropenia, Clericuzio-type; USB1-related condition
Parent terms: is a autosomal recessive disease; is a neutropenia; is a Skin Abnormalities; is a Genetic Skin Diseases
